microRNA set: Pancreatic secretion
Species: Rattus norvegicus
Database: miEAA, KEGG mature

microRNAs (4):
- rno-miR-124-3p
- rno-miR-133a-5p
- rno-miR-135a-5p
- rno-miR-141-3p
